Organism: Homo sapiens
Source: CellMarker 2.0
Tissue: Fetal gonad
Condition: normal

Marker genes (172):
- ABHD12B: single-cell sequencing (PMID 28457750)
- ABRACL: single-cell sequencing (PMID 28457750)
- ACTC1: single-cell sequencing (PMID 28457750)
- ACTG2 (actin gamma 2, smooth muscle): single-cell sequencing (PMID 28457750)
- ACTR1A: single-cell sequencing (PMID 28457750)
- ADAMTS5: single-cell sequencing (PMID 28457750)
- ADTRP: single-cell sequencing (PMID 28457750)
- ALDOC: single-cell sequencing (PMID 28457750)
- ANXA3: single-cell sequencing (PMID 28457750)
- APRT: single-cell sequencing (PMID 28457750)
- ARL4D: single-cell sequencing (PMID 28457750)
- ARMCX3: single-cell sequencing (PMID 28457750)
- ASPA: single-cell sequencing (PMID 28457750)
- ATP5MC1: reported as ATP5G1; single-cell sequencing (PMID 28457750)
- ATP6V1F: single-cell sequencing (PMID 28457750)
- BEX2: single-cell sequencing (PMID 28457750)
- BEX3: reported as NGFRAP1; single-cell sequencing (PMID 28457750)
- BEX4: single-cell sequencing (PMID 28457750)
- BOLA3: single-cell sequencing (PMID 28457750)
- BZW2: single-cell sequencing (PMID 28457750)
- C10orf95-AS1: reported as RPARP-AS1; single-cell sequencing (PMID 28457750)
- CA2 (carbonic anhydrase 2): single-cell sequencing (PMID 28457750)
- CARHSP1: single-cell sequencing (PMID 28457750)
- CCDC152: single-cell sequencing (PMID 28457750)
- CD38: single-cell sequencing (PMID 28457750)
- CEBPZ: single-cell sequencing (PMID 28457750)
- CHMP4A: single-cell sequencing (PMID 28457750)
- CHST2: single-cell sequencing (PMID 28457750)
- CLEC4D: single-cell sequencing (PMID 28457750)
- CNN2: single-cell sequencing (PMID 28457750)
- COL1A2: single-cell sequencing (PMID 28457750)
- COX7A2: single-cell sequencing (PMID 28457750)
- COX7B: single-cell sequencing (PMID 28457750)
- COX8A: single-cell sequencing (PMID 28457750)
- CPNE8: single-cell sequencing (PMID 28457750)
- CRIP1: single-cell sequencing (PMID 28457750)
- CTSC: single-cell sequencing (PMID 28457750)
- CXCL14: single-cell sequencing (PMID 28457750)
- CYSTM1: single-cell sequencing (PMID 28457750)
- DBI (diazepam binding inhibitor, acyl-CoA binding protein): single-cell sequencing (PMID 28457750)
- DMAC1: reported as TMEM261; single-cell sequencing (PMID 28457750)
- DPM3: single-cell sequencing (PMID 28457750)
- DPPA3: single-cell sequencing (PMID 28457750)
- EEF1D: single-cell sequencing (PMID 28457750)
- EID1: single-cell sequencing (PMID 28457750)
- EIF3I (eukaryotic translation initiation factor 3 subunit I): single-cell sequencing (PMID 28457750)
- ESRG: single-cell sequencing (PMID 28457750)
- ETFB: single-cell sequencing (PMID 28457750)
- FABP5: single-cell sequencing (PMID 28457750)
- FHL2: single-cell sequencing (PMID 28457750)
- FKBP11: single-cell sequencing (PMID 28457750)
- FKBP14: single-cell sequencing (PMID 28457750)
- FUOM: single-cell sequencing (PMID 28457750)
- GABRA3: single-cell sequencing (PMID 28457750)
- GGCT: single-cell sequencing (PMID 28457750)
- GLIPR2: single-cell sequencing (PMID 28457750)
- GLO1: single-cell sequencing (PMID 28457750)
- GNPDA1: single-cell sequencing (PMID 28457750)
- GSTP1: single-cell sequencing (PMID 28457750)
- H2AZ1: reported as H2AFZ; single-cell sequencing (PMID 28457750)
- HADH: single-cell sequencing (PMID 28457750)
- HBE1: single-cell sequencing (PMID 28457750)
- HBZ: single-cell sequencing (PMID 28457750)
- HIGD1A: single-cell sequencing (PMID 28457750)
- HMGB3: single-cell sequencing (PMID 28457750)
- HMGN3: single-cell sequencing (PMID 28457750)
- HSD17B10: single-cell sequencing (PMID 28457750)
- IFITM1: single-cell sequencing (PMID 28457750)
- IFITM3: single-cell sequencing (PMID 28457750)
- IGSF1: single-cell sequencing (PMID 28457750)
- JPT1: reported as HN1; single-cell sequencing (PMID 28457750)
- LAMA4: single-cell sequencing (PMID 28457750)
- LDHA: single-cell sequencing (PMID 28457750)
- LGALS1: single-cell sequencing (PMID 28457750)
- LINC01356: single-cell sequencing (PMID 28457750)
- LOC101927746: single-cell sequencing (PMID 28457750)
- MCM10: single-cell sequencing (PMID 28457750)
- METTL16: single-cell sequencing (PMID 28457750)
- MGST1: single-cell sequencing (PMID 28457750)
- MGST3: single-cell sequencing (PMID 28457750)
- MICOS13: reported as C19orf70; single-cell sequencing (PMID 28457750)
- MPV17L: single-cell sequencing (PMID 28457750)
- MRPL34: single-cell sequencing (PMID 28457750)
- MRPS21: single-cell sequencing (PMID 28457750)
- MTLN: reported as LINC00116; single-cell sequencing (PMID 28457750)
- MYL6: single-cell sequencing (PMID 28457750)
- MYL9: single-cell sequencing (PMID 28457750)
- NDUFA11: single-cell sequencing (PMID 28457750)
- NDUFA3: single-cell sequencing (PMID 28457750)
- NDUFA7: single-cell sequencing (PMID 28457750)
- NDUFB11: single-cell sequencing (PMID 28457750)
- NDUFB3: single-cell sequencing (PMID 28457750)
- NDUFS5: single-cell sequencing (PMID 28457750)
- NICN1: single-cell sequencing (PMID 28457750)
- NLRP9: single-cell sequencing (PMID 28457750)
- NOP10 (NOP10 ribonucleoprotein): single-cell sequencing (PMID 28457750)
- NQO1: single-cell sequencing (PMID 28457750)
- NTRK3: single-cell sequencing (PMID 28457750)
- NUSAP1: single-cell sequencing (PMID 28457750)
- NVL: single-cell sequencing (PMID 28457750)
- OLFML3: single-cell sequencing (PMID 28457750)
- PDLIM7: single-cell sequencing (PMID 28457750)
- PDPN: single-cell sequencing (PMID 28457750)
- PIN4: single-cell sequencing (PMID 28457750)
- PLAC8: single-cell sequencing (PMID 28457750)
- PLGRKT: single-cell sequencing (PMID 28457750)
- PLOD1: single-cell sequencing (PMID 28457750)
- PLTP (phospholipid transfer protein): single-cell sequencing (PMID 28457750)
- POLR2L: single-cell sequencing (PMID 28457750)
- POU5F1: single-cell sequencing (PMID 28457750)
- PPIH: single-cell sequencing (PMID 28457750)
- PPM1N: single-cell sequencing (PMID 28457750)
- PRDM14: single-cell sequencing (PMID 28457750)
- PRR13: single-cell sequencing (PMID 28457750)
- PSMB3: single-cell sequencing (PMID 28457750)
- PSMB6: single-cell sequencing (PMID 28457750)
- PSMC3 (proteasome 26S subunit, ATPase 3): single-cell sequencing (PMID 28457750)
- PTN: single-cell sequencing (PMID 28457750)
- PYCARD: single-cell sequencing (PMID 28457750)
- RBM8A: single-cell sequencing (PMID 28457750)
- RNF181: single-cell sequencing (PMID 28457750)
- RPA3: single-cell sequencing (PMID 28457750)
- RPL7: single-cell sequencing (PMID 28457750)
- RPS14: single-cell sequencing (PMID 28457750)
- RPS27L: single-cell sequencing (PMID 28457750)
- S100A13: single-cell sequencing (PMID 28457750)
- SAT1: single-cell sequencing (PMID 28457750)
- SDCBP: single-cell sequencing (PMID 28457750)
- SERPINB6: single-cell sequencing (PMID 28457750)
- SERPINB9: single-cell sequencing (PMID 28457750)
- SINHCAF: reported as FAM60A; single-cell sequencing (PMID 28457750)
- SKA2: single-cell sequencing (PMID 28457750)
- SLIRP: single-cell sequencing (PMID 28457750)
- SNHG17: single-cell sequencing (PMID 28457750)
- SNRPB: single-cell sequencing (PMID 28457750)
- SNRPD2 (small nuclear ribonucleoprotein D2 polypeptide): single-cell sequencing (PMID 28457750)
- SNRPE: single-cell sequencing (PMID 28457750)
- SOAT2: single-cell sequencing (PMID 28457750)
- SOSTDC1: single-cell sequencing (PMID 28457750)
- SPATA6 (spermatogenesis associated 6): single-cell sequencing (PMID 28457750)
- SPTSSA: single-cell sequencing (PMID 28457750)
- ST6GAL1: single-cell sequencing (PMID 28457750)
- ST6GALNAC3 (ST6 N-acetylgalactosaminide alpha-2,6-sialyltransferase 3): single-cell sequencing (PMID 28457750)
- SUCLA2 (succinate-CoA ligase ADP-forming subunit beta): single-cell sequencing (PMID 28457750)
- SUGCT: single-cell sequencing (PMID 28457750)
- TCEAL8: single-cell sequencing (PMID 28457750)
- TCEAL9: reported as WBP5; single-cell sequencing (PMID 28457750)
- TCL1A: single-cell sequencing (PMID 28457750)
- TIMM10: single-cell sequencing (PMID 28457750)
- TMEM144: single-cell sequencing (PMID 28457750)
- TMEM205: single-cell sequencing (PMID 28457750)
- TMSB10 (thymosin beta 10): single-cell sequencing (PMID 28457750)
- TMSB4X: single-cell sequencing (PMID 28457750)
- TOMM7: single-cell sequencing (PMID 28457750)
- TP53I3: single-cell sequencing (PMID 28457750)
- TPD52L1: single-cell sequencing (PMID 28457750)
- TPM2: single-cell sequencing (PMID 28457750)
- TPM4: single-cell sequencing (PMID 28457750)
- TTTY14: single-cell sequencing (PMID 28457750)
- TUBB3: single-cell sequencing (PMID 28457750)
- TXN (thioredoxin): single-cell sequencing (PMID 28457750)
- UQCRH: single-cell sequencing (PMID 28457750)
- VAMP8: single-cell sequencing (PMID 28457750)
- WDHD1: single-cell sequencing (PMID 28457750)
- ZC3HAV1: single-cell sequencing (PMID 28457750)
- ZFP42: single-cell sequencing (PMID 28457750)
- ZNF138: single-cell sequencing (PMID 28457750)
- ZNF486: single-cell sequencing (PMID 28457750)
- ZNF593: single-cell sequencing (PMID 28457750)
- ZNF729: single-cell sequencing (PMID 28457750)
- ZNG1A: single-cell sequencing (PMID 28457750)
- ZNRD2: reported as SSSCA1; single-cell sequencing (PMID 28457750)

Cell type: Migration phase fetal germ cell, Fetal gonad
Cell Ontology: CL:0000586
Papers: Single-Cell RNA-Seq Analysis Maps Development of Human Germline Cells and Gonadal Niche Interactions. Cell stem cell 2017 (PMID 28457750)
